Organism: Homo sapiens
Source: Gene Ontology annotations
Aspect: biological process
Evidence codes: IEA electronic annotation

Genes annotated directly (1):
- ATOH1 (atonal bHLH transcription factor 1): involved in, IEA

GO term: positive regulation of inner ear receptor cell differentiation
Any process that activates or increases the frequency, rate or extent of inner ear receptor cell differentiation.
Identifier: GO:2000982
Synonyms: positive regulation of inner ear hair cell differentiation
Parent terms: is a positive regulation of mechanoreceptor differentiation; is a regulation of inner ear receptor cell differentiation
Regulates: positively regulates inner ear receptor cell differentiation
